microRNA set: inositol heptakisphosphate kinase activity (GO:0000829)
Species: Homo sapiens
Database: miEAA, GO Annotations indirect mature

microRNAs (221):
hsa-let-7b-5p, hsa-let-7c-5p, hsa-miR-1-3p, hsa-miR-1207-5p, hsa-miR-1225-3p, hsa-miR-1233-3p, hsa-miR-1233-5p, hsa-miR-1245b-5p, hsa-miR-1248, hsa-miR-1249-5p, hsa-miR-125a-3p, hsa-miR-125a-5p, hsa-miR-125b-5p, hsa-miR-1260a, hsa-miR-1260b, hsa-miR-1264, hsa-miR-1273h-5p, hsa-miR-1277-5p, hsa-miR-1296-3p, hsa-miR-1321, hsa-miR-1324, hsa-miR-133a-3p, hsa-miR-136-3p, hsa-miR-142-3p, hsa-miR-145-3p,
hsa-miR-149-3p, hsa-miR-149-5p, hsa-miR-150-5p, hsa-miR-152-5p, hsa-miR-15a-5p, hsa-miR-15b-5p, hsa-miR-16-5p, hsa-miR-17-3p, hsa-miR-185-5p, hsa-miR-186-3p, hsa-miR-188-3p, hsa-miR-18a-3p, hsa-miR-190a-3p, hsa-miR-1914-3p, hsa-miR-1915-3p, hsa-miR-194-3p, hsa-miR-195-5p, hsa-miR-26a-1-3p, hsa-miR-26a-2-3p, hsa-miR-30a-5p, hsa-miR-30b-3p, hsa-miR-30b-5p, hsa-miR-30c-5p, hsa-miR-30d-5p, hsa-miR-30e-5p,
hsa-miR-3125, hsa-miR-3127-3p, hsa-miR-3142, hsa-miR-3156-3p, hsa-miR-3159, hsa-miR-3160-5p, hsa-miR-3166, hsa-miR-3179, hsa-miR-3190-3p, hsa-miR-3202, hsa-miR-330-5p, hsa-miR-340-5p, hsa-miR-342-5p, hsa-miR-361-3p, hsa-miR-3613-3p, hsa-miR-3667-3p, hsa-miR-3674, hsa-miR-3675-5p, hsa-miR-3677-5p, hsa-miR-3679-3p, hsa-miR-3689a-3p, hsa-miR-3689b-3p, hsa-miR-3689c, hsa-miR-374a-3p, hsa-miR-3916,
hsa-miR-3936, hsa-miR-424-5p, hsa-miR-4252, hsa-miR-4270, hsa-miR-4276, hsa-miR-4281, hsa-miR-4286, hsa-miR-4289, hsa-miR-4291, hsa-miR-4292, hsa-miR-4297, hsa-miR-4302, hsa-miR-4306, hsa-miR-4308, hsa-miR-4310, hsa-miR-4314, hsa-miR-4423-3p, hsa-miR-4441, hsa-miR-4463, hsa-miR-4476, hsa-miR-4482-3p, hsa-miR-4503, hsa-miR-4510, hsa-miR-4519, hsa-miR-4644,
hsa-miR-4650-5p, hsa-miR-4651, hsa-miR-4664-5p, hsa-miR-4667-5p, hsa-miR-4668-3p, hsa-miR-4700-5p, hsa-miR-4714-3p, hsa-miR-4726-3p, hsa-miR-4728-5p, hsa-miR-4739, hsa-miR-4752, hsa-miR-4756-5p, hsa-miR-4762-3p, hsa-miR-4763-3p, hsa-miR-4763-5p, hsa-miR-486-3p, hsa-miR-497-5p, hsa-miR-5011-5p, hsa-miR-503-3p, hsa-miR-506-5p, hsa-miR-5189-3p, hsa-miR-5192, hsa-miR-5194, hsa-miR-526b-5p, hsa-miR-541-5p,
hsa-miR-545-3p, hsa-miR-548ae-3p, hsa-miR-548ah-3p, hsa-miR-548aj-3p, hsa-miR-548am-3p, hsa-miR-548aq-3p, hsa-miR-548e-5p, hsa-miR-548j-3p, hsa-miR-548p, hsa-miR-548x-3p, hsa-miR-551b-5p, hsa-miR-5581-5p, hsa-miR-5582-3p, hsa-miR-5693, hsa-miR-578, hsa-miR-605-5p, hsa-miR-6073, hsa-miR-6077, hsa-miR-608, hsa-miR-6127, hsa-miR-6129, hsa-miR-6130, hsa-miR-6133, hsa-miR-615-5p, hsa-miR-637,
hsa-miR-644a, hsa-miR-6499-3p, hsa-miR-6510-3p, hsa-miR-664b-5p, hsa-miR-670-3p, hsa-miR-6717-5p, hsa-miR-6721-5p, hsa-miR-6731-3p, hsa-miR-6737-5p, hsa-miR-6738-5p, hsa-miR-6742-5p, hsa-miR-6747-5p, hsa-miR-6749-3p, hsa-miR-6754-5p, hsa-miR-6756-3p, hsa-miR-6756-5p, hsa-miR-6757-3p, hsa-miR-6758-5p, hsa-miR-6760-5p, hsa-miR-6764-5p, hsa-miR-6766-5p, hsa-miR-6777-3p, hsa-miR-6778-5p, hsa-miR-6779-5p, hsa-miR-6780a-3p,
hsa-miR-6780a-5p, hsa-miR-6782-5p, hsa-miR-6785-5p, hsa-miR-6791-5p, hsa-miR-6792-5p, hsa-miR-6797-5p, hsa-miR-6799-5p, hsa-miR-6807-5p, hsa-miR-6812-5p, hsa-miR-6819-5p, hsa-miR-6822-3p, hsa-miR-6833-5p, hsa-miR-6838-5p, hsa-miR-6840-3p, hsa-miR-6844, hsa-miR-6856-5p, hsa-miR-6859-5p, hsa-miR-6861-5p, hsa-miR-6873-5p, hsa-miR-6876-5p, hsa-miR-6878-5p, hsa-miR-6881-3p, hsa-miR-6883-5p, hsa-miR-6894-3p, hsa-miR-7-5p,
hsa-miR-7106-5p, hsa-miR-7111-3p, hsa-miR-7152-3p, hsa-miR-7155-5p, hsa-miR-7157-5p, hsa-miR-7159-3p, hsa-miR-744-5p, hsa-miR-760, hsa-miR-7704, hsa-miR-7856-5p, hsa-miR-8053, hsa-miR-8057, hsa-miR-8089, hsa-miR-873-3p, hsa-miR-877-3p, hsa-miR-885-5p, hsa-miR-892b, hsa-miR-892c-5p, hsa-miR-92a-2-5p, hsa-miR-93-5p, hsa-miR-98-5p
